Transcription factor: MYB (MYB proto-oncogene, transcription factor)
Species: Homo sapiens
Database: ChEA3 tissue library, lung
Content: genes co-expressed with the factor in samples of this tissue

Co-expressed genes (300):
DDX1, MYCN, NEB, NBAS, TMPRSS3, SRL, CUX2, CHRNB2, POU2F3, AVIL, RIMBP2, SKOR1, SHISA7, DPYSL3, RSPO4, SYT6, ASCL2, IL17RB, NMNAT2, NMU, CERS6, TMEM229A, PTPRT, UBE2QL1, KIF1A,
FOXN4, RP4-604G5.3, OR7E99P, HCN3, HOXC4, BMX, GPR12, RP11-640N20.6, TLX1, IRAG2, MNX1, RP11-350D17.3, RP11-83M16.4, ATF5, SOHLH1, CACNA1B, HMX3, VENTXP5, PDX1, MAP7D2, ESPN, NKAIN1, PPM1E, LRRC14B, ACTL6B,
RP11-555K2.2, POU2AF2, SELENOV, TAFA3, PSD2, RP11-958N24.2, RIMS3, BMP7, IL13RA1, DSCAML1, CDKN1C, GDAP1L1, TP73, RASD2, PEX5L, RAB39A, RCBTB1, SCRT1, KDM4A, CRHR2, CELF3, WASF1, HES6, RP11-46I8.4, NRXN2,
BRSK2, RP11-844P9.2, ARHGAP32, HMX2, AZGP1P1, SEMA6C, CLRN3, KRT40, ACTG1P22, GLB1L2, DGKZ, AC008069.2, GRIK5, KCNH4, CHN2, EN2, NXPH4, ATP1A1, RP11-834C11.12, RBM38, RP11-763B22.7, HPCA, LHFPL4, KCNQ4, ART5,
IGSF9, PDZRN3, ARHGAP33, MAZ, GNAT1, SLC35F4, JPH3, CHRM4, YBX1, PLEKHG5, TENM4, CLSTN2, ANKRD13B, TAS1R1, SMG7, MGAM2, EFNA3, LINGO1, PRRT4, HOXD3, TMEM179, P2RX2, VPS26B, GAL3ST3, HMGB1P1,
TMEM178B, C2CD4C, BX842568.2, KIF5A, REC8, USP28, HOXA10, TUB, ALKAL1, MLXIP, BSN, AMER2, IGSF9B, HOXD10, NCAPD3, HOXC12, YBX2, GAB2, MCM2, ELOVL2, CYP4F32P, MEX3A, VANGL2, SCML2, CELSR3,
PODXL2, MAST2, GLS2, PDZD4, ZBTB44, CLPSL2, ACVR1B, WNK2, HOXA9, FEV, RP11-271K11.1, CDX2, GDI1, RASSF6, MAPK8IP2, ANP32E, RAB11FIP4, KCNH2, KLHDC7A, CRYM, ATP2B3, TPR, NT5DC2, PDCL2, SYN1,
HOXD13, NLGN4X, PTPN18, NEFH, TRPM5, UBE2SP2, SLIT1, SEPTIN3, NUS1P2, DAZ2, HNRNPA3, B4GALNT4, ATP1A3, TSHZ1, TFDP1, ZNF664, PSIP1, GPHRB, NFRKB, PLA2G4A, SYP, PIDD1, SV2A, KBTBD6, DPYSL5,
TATDN2P3, CCDC92B, SLC37A4, ELFN2, TRAPPC13P1, KMT2A, ADAM22, SNX18P8, ABCB10P1, CHDH, HOXC6, DGKI, ADGRL1, HS6ST3, FAT3, TOR3A, PELI2, CELSR2, TLCD3B, DNM1P50, HSPD1P18, CARMIL3, ENHO, DEUP1, FOXRED1,
SCGB1D2, FAM3B, XKR7, RNF220, ARHGEF19, NASP, LZTS1, MELTF, KIT, DLGAP3, SOWAHA, MCM7, RTN3, RP11-71B7.1, SRRM3, FAM222A, PAK6, SNRNP200, H1-0, TMEM121B, TIPRL, SDHAP2, HDGF, STMN3, POU3F2,
SCAMP5, CDH22, NCAM1, CNTFR, HOXD9, FBXO41, HNRNPUL2, RUNDC3A, BUB1P1, CBFA2T3, IGSF21, HOXC10, BRSK1, ZBTB12, RBBP4, CCDC177, VWA5B2, BEX1, OVOL2, ACBD6, SERTAD4, AC073464.11, MARCKSL1, GRIK4, ACADSB,
MT3, NGB, TMEM198, SDHAP1, RIMS4, PYGO2, SLC7A1, SOX9, AC018641.7, HMGN2, FAM78B, PROX1, PCDH8, UTS2R, OGDHL, IFT122, CRMP1, CPSF7, RBM8A, KCNC1, MAGEA9B, STXBP5L, SALL2, MDC1, CCDC74A
